Organism: Homo sapiens
Source: Enrichr library Orphanet Augmented 2021
Set type: genes associated with a disease
Resource: http://www.orphadata.org/

Genes (104):
ABCA8, ADAM33, ADAMTS2, ADGRL4, AGT, AGTR1, ANGPTL2, APLNR, AQP1, ATP1A2, BGN, BHMT2, C1QTNF5, C1R, C1S, C7, CDO1, CHRD, CLEC14A, COL14A1, COL1A2, COL3A1, COL6A1, CPE, CRYAB,
CXCL12, DAAM2, DCN, DOK5, DPT, ELN, F10, FAM13C, FAM162B, FBXL7, FIBIN, FMOD, FNDC4, FREM1, FRZB, FXYD1, FZD4, GPC6, HRC, HSPB2, HSPB6, HSPB7, IGF2, IGFBP5, ISLR,
ITGA7, KCNJ8, KCNT2, LDB2, LGI4, LMOD1, LUM, MASP1, MEDAG, MFAP4, MPDZ, MRGPRF, MYL3, OBSL1, OLFML3, PAMR1, PCDH18, PDGFRA, PDGFRB, PDLIM3, PDZRN3, PKDCC, PLPP3, PNMT, PODN,
PPP1R3C, PTGIS, PTH1R, RAMP2, RARRES2, RASL12, RBP4, RCAN2, RGN, RGS5, RUNX1T1, SGCD, SHC2, SLC6A1, SLIT3, SOD3, SORBS1, TCEAL7, TEK, THBS2, THY1, TIMP3, TM6SF2, TMEM100, TMEM47,
TNS2, TRIL, VSTM4, ZNF423

Gene set: NON RARE IN EUROPE: Essential hypertension ORPHA:243761
